microRNA set: RBL1
Species: Homo sapiens
Database: miEAA, miRTarBase mature

microRNAs (55):
- hsa-miR-106b-5p
- hsa-miR-122-5p
- hsa-miR-1343-3p
- hsa-miR-143-5p
- hsa-miR-150-5p
- hsa-miR-17-5p
- hsa-miR-186-3p
- hsa-miR-1910-3p
- hsa-miR-193a-3p
- hsa-miR-193b-3p
- hsa-miR-20a-5p
- hsa-miR-212-5p
- hsa-miR-22-3p
- hsa-miR-24-3p
- hsa-miR-2682-5p
- hsa-miR-34b-5p
- hsa-miR-3646
- hsa-miR-3662
- hsa-miR-4284
- hsa-miR-449c-5p
- hsa-miR-4690-3p
- hsa-miR-4707-3p
- hsa-miR-4717-5p
- hsa-miR-4757-5p
- hsa-miR-504-3p
- hsa-miR-5089-5p
- hsa-miR-526b-5p
- hsa-miR-5685
- hsa-miR-5693
- hsa-miR-5698
- hsa-miR-580-3p
- hsa-miR-619-5p
- hsa-miR-646
- hsa-miR-6499-3p
- hsa-miR-6506-5p
- hsa-miR-6507-3p
- hsa-miR-6511a-5p
- hsa-miR-6722-5p
- hsa-miR-6742-3p
- hsa-miR-6744-3p
- hsa-miR-6778-3p
- hsa-miR-6783-3p
- hsa-miR-6806-5p
- hsa-miR-6808-5p
- hsa-miR-6813-3p
- hsa-miR-6815-3p
- hsa-miR-6838-3p
- hsa-miR-6852-5p
- hsa-miR-6878-3p
- hsa-miR-6882-3p
- hsa-miR-6893-5p
- hsa-miR-8057
- hsa-miR-892b
- hsa-miR-939-3p
- hsa-miR-940
